# dilated cardiomyopathy 1O

Organism: Homo sapiens
Source: Rat Genome Database disease ontology annotations
Evidence codes: EXP inferred from experiment; IAGP association of genotype and phenotype

A dilated cardiomyopathy that has material basis in mutation in the ABCC9 gene on chromosome 12p12.1.

Genes annotated directly (1):
- ABCC9 (ATP binding cassette subfamily C member 9): EXP from CTD; IAGP from ClinVar; IAGP from OMIM; 13 more

Identifier: DOID:0110451
Synonyms: CMD1O; dilated cardiomyopathy with ventricular tachycardia
Parent terms: is a monogenic disease; is a dilated cardiomyopathy
